mitochondrial respiratory chain complex assembly
Homo sapiens, Harmonizome dataset GO Biological Process Annotations 2025

The aggregation, arrangement and bonding together of a set of components to form a mitochondrial respiratory chain complex. (Gene Ontology, GO_0033108)

Link: http://amigo.geneontology.org/amigo/term/GO:0033108
Set type: biological process
Association: gene-biological process associations from curated gene annotations
Measurement: association by literature curation

Genes (91):
- ACAD9 (acyl-CoA dehydrogenase family member 9)
- AIFM1 (apoptosis inducing factor mitochondria associated 1)
- ATP23 (ATP23 metallopeptidase and ATP synthase assembly factor homolog)
- ATP5F1D (ATP synthase F1 subunit delta)
- ATPAF1 (ATP synthase mitochondrial F1 complex assembly factor 1)
- ATPAF2 (ATP synthase mitochondrial F1 complex assembly factor 2)
- BCS1L (BCS1 ubiquinol-cytochrome c reductase complex chaperone)
- CEP89 (centrosomal protein 89)
- CHCHD4 (coiled-coil-helix-coiled-coil-helix domain containing 4)
- CHCHD7 (coiled-coil-helix-coiled-coil-helix domain containing 7)
- COA1 (cytochrome c oxidase assembly factor 1)
- COA3 (cytochrome c oxidase assembly factor 3)
- COA5 (cytochrome c oxidase assembly factor 5)
- COA6 (cytochrome c oxidase assembly factor 6)
- COA8 (cytochrome c oxidase assembly factor 8)
- COX14 (cytochrome c oxidase assembly factor COX14)
- COX16 (cytochrome c oxidase assembly factor COX16)
- COX17 (cytochrome c oxidase copper chaperone COX17)
- COX18 (cytochrome c oxidase assembly factor COX18)
- COX19 (cytochrome c oxidase assembly factor COX19)
- COX20 (cytochrome c oxidase assembly factor COX20)
- COX7A1 (cytochrome c oxidase subunit 7A1)
- COX7A2 (cytochrome c oxidase subunit 7A2)
- COX7A2L (cytochrome c oxidase subunit 7A2 like)
- DMAC1 (distal membrane arm assembly component 1)
- DMAC2 (distal membrane arm assembly component 2)
- ECSIT (ECSIT signaling integrator)
- FASTKD3 (FASTK mitochondrial RNA regulator 3)
- FMC1-LUC7L2 (FMC1-LUC7L2 readthrough)
- FOXRED1 (FAD dependent oxidoreductase domain containing 1)
- FXN (frataxin)
- HIGD1A (HIG1 hypoxia inducible domain family member 1A)
- HIGD1B (HIG1 hypoxia inducible domain family member 1B)
- HIGD1C (HIG1 hypoxia inducible domain family member 1C)
- HIGD2A (HIG1 hypoxia inducible domain family member 2A)
- HIGD2B (HIG1 hypoxia inducible domain family member 2B)
- LYRM2 (LYR motif containing 2)
- LYRM7 (LYR motif containing 7)
- MIURF (mitochondrial elongation factor 1 upstream open reading frame)
- NDUFA13 (NADH:ubiquinone oxidoreductase subunit A13)
- NDUFA6 (NADH:ubiquinone oxidoreductase subunit A6)
- NDUFAF1 (NADH:ubiquinone oxidoreductase complex assembly factor 1)
- NDUFAF2 (NADH:ubiquinone oxidoreductase complex assembly factor 2)
- NDUFAF3 (NADH:ubiquinone oxidoreductase complex assembly factor 3)
- NDUFAF4 (NADH:ubiquinone oxidoreductase complex assembly factor 4)
- NDUFAF5 (NADH:ubiquinone oxidoreductase complex assembly factor 5)
- NDUFAF6 (NADH:ubiquinone oxidoreductase complex assembly factor 6)
- NDUFAF7 (NADH:ubiquinone oxidoreductase complex assembly factor 7)
- NDUFAF8 (NADH:ubiquinone oxidoreductase complex assembly factor 8)
- NDUFB2 (NADH:ubiquinone oxidoreductase subunit B2)
- NDUFB3 (NADH:ubiquinone oxidoreductase subunit B3)
- NDUFC2 (NADH:ubiquinone oxidoreductase subunit C2)
- NDUFS1 (NADH:ubiquinone oxidoreductase core subunit S1)
- NDUFS2 (NADH:ubiquinone oxidoreductase core subunit S2)
- NDUFS3 (NADH:ubiquinone oxidoreductase core subunit S3)
- NDUFS4 (NADH:ubiquinone oxidoreductase subunit S4)
- NDUFS5 (NADH:ubiquinone oxidoreductase subunit S5)
- NDUFS7 (NADH:ubiquinone oxidoreductase core subunit S7)
- NDUFS8 (NADH:ubiquinone oxidoreductase core subunit S8)
- NUBPL (NUBP iron-sulfur cluster assembly factor, mitochondrial)
- OMA1 (OMA1 zinc metallopeptidase)
- OXA1L (OXA1L mitochondrial inner membrane insertase)
- PET100 (PET100 cytochrome c oxidase chaperone)
- PET117 (PET117 cytochrome c oxidase chaperone)
- RAB5IF (RAB5 interacting factor)
- SAMM50 (SAMM50 sorting and assembly machinery component)
- SCO1 (synthesis of cytochrome C oxidase 1)
- SCO2 (synthesis of cytochrome C oxidase 2)
- SDHAF1 (succinate dehydrogenase complex assembly factor 1)
- SDHAF2 (succinate dehydrogenase complex assembly factor 2)
- SDHAF3 (succinate dehydrogenase complex assembly factor 3)
- SDHAF4 (succinate dehydrogenase complex assembly factor 4)
- SLC25A33 (solute carrier family 25 member 33)
- SMIM20 (small integral membrane protein 20)
- STMP1 (short transmembrane mitochondrial protein 1)
- SURF1 (SURF1 cytochrome c oxidase assembly factor)
- TIMM21 (translocase of inner mitochondrial membrane 21)
- TMEM126A (transmembrane protein 126A)
- TMEM126B (transmembrane protein 126B)
- TMEM186 (transmembrane protein 186)
- TMEM223 (transmembrane protein 223)
- TMEM242 (transmembrane protein 242)
- TMEM70 (transmembrane protein 70)
- TTC19 (tetratricopeptide repeat domain 19)
- UQCC1 (ubiquinol-cytochrome c reductase complex assembly factor 1)
- UQCC2 (ubiquinol-cytochrome c reductase complex assembly factor 2)
- UQCC3 (ubiquinol-cytochrome c reductase complex assembly factor 3)
- UQCC4 (ubiquinol-cytochrome c reductase complex assembly factor 4)
- UQCC5 (ubiquinol-cytochrome c reductase complex assembly factor 5)
- UQCC6 (ubiquinol-cytochrome c reductase complex assembly factor 6)
- UQCRFS1 (ubiquinol-cytochrome c reductase, Rieske iron-sulfur polypeptide 1)
